# negative regulation of toll-like receptor 2 signaling pathway

Organism: Gallus gallus
Source: Gene Ontology annotations
Aspect: biological process
Evidence codes: IEA electronic annotation

Any process that stops, prevents, or reduces the frequency, rate, or extent of toll-like receptor 2 signaling pathway.

Genes annotated directly (1):
- MFHAS1 (malignant fibrous histiocytoma amplified sequence 1): involved in, IEA

Identifier: GO:0034136
Synonyms: negative regulation of TLR2 signaling pathway; negative regulation of toll-like receptor 2 signalling pathway
Parent terms: is a negative regulation of immune system process; is a negative regulation of signal transduction; is a regulation of toll-like receptor 2 signaling pathway
Regulates: negatively regulates toll-like receptor 2 signaling pathway
